IZ in dorsomedial parietal cortex (area 7m)
Homo sapiens, Harmonizome dataset Allen Brain Atlas Prenatal Human Brain Tissue Gene Expression Profiles

Set type: tissue
Association: gene-tissue associations by differential expression of gene across tissues
Measurement: gene expression by microarray

High expression (1083):
SRRM2, SCO1, MCUR1, TMEM185A, SETD1B, ZNF462, SMC1A, PCDHB9, SGPP1, UNC5D, RORC, RAB12, POM121C, CLDN8, TTC28, PLXNA2, LOC643441, SRARP, ELL, KCNH2, RASA3, USP7, BMS1P2, TMEM31, SSH1,
CDH4, TENM4, GPT, TTLL12, TMEM45B, SPEM2, SLC12A9, VANGL2, CHD8, PRSS12, BPTF, NCOA6, POLR1B, RPL23AP32, MAP4K4, LOC643438, CCR3, SORBS3, APOL3, ADRA2A, COL9A3, SLC35A2, KRTAP20-1, TTC16, EDF1,
DNM1P46, GIP, BAZ2A, ZNF417, ST18, PGPEP1, MTMR12, ZRSR2, PRO2012, FOXO3, MAU2, SLTM, RASGRP3, PCNX2, GPRC5C, TMEM121B, CHAF1A, TRAPPC9, IGFL3, RAPGEF1, LINC00265, TPT1P8, CELSR3, GID4, GID8,
SELENOV, SNTG2, RBPJP6, LIF, MOGAT3, MYO1G, COL20A1, DMTN, PCDHB11, SLC38A5, HDAC7, ARHGEF15, PCDHGB3, RNF214, SH2D3C, SATB2, ADORA2A, MAP3K3, SECISBP2, BRWD3, FBXW4P1, XKR5, RTP5, AGO4, SCARB1,
C2CD3, TGFBR1, RTN4RL1, CUX2, STAG3L2, FLRT1, FLJ30679, PRAF2, LOC643630, B3GNT8, GCNT1, NACA4P, VPS39, BEST2, KRT17P5, FBXL20, RAI2, SRC, GAK, ALOX15, CLEC4A, ERP29, TRIM44, KRTAP19-2, TCF20,
VPS18, GAL3ST3, ESYT2, BCL6B, IPO5P1, LOC286359, EFL1, CIDEA, YBX1, NDST2, TIE1, CRTC3, LOC730183, F2RL1, UBAP2L, TTLL5, TACC2, FLJ42393, TRIML2, DBNDD1, THBS1, FOXF2, RNF182, ABL2, PISD,
LINC01521, ZNF384, GOLGA8J, ECSCR, UNC50, HIRIP3, CDPF1, NBPF3, NACA2, KDM6B, GPATCH4, FXR2, PHKA2, ICAM2, MN1, RETNLB, PITX1, NCKAP1, FCGBP, FSCN1, CEP250, LOC399900, NBPF11, HNRNPL, MXD4,
LSM12, MMP10, FLG2, KBTBD2, MYMK, OGFR, SFSWAP, NPIPB15, DIPK2B, FNDC1, SPHK1, WBP1L, TMEM185B, LOC441728, LINC01551, TCF15, IL17F, LOC284926, TSSK6, KRT8P45, SLC22A23, NBPF8, SPECC1L, DPEP1, OR2L8,
NAV1, BCL2L2, PGLYRP1, DDX10, FBL, PLXNA4, RPL31P11, ANP32A, CSNK2A1, POM121L1P, PRKX, SLCO2B1, RPS28, CRAMP1, ZFR2, ITGAX, CELSR2, TBC1D22A-AS1, LINC00598, PON1, EIF5B, PRKY, DIXDC1, DDRGK1, EIF3B,
LRRC37A16P, RPL28, BCL11A, RPL29P2, BRPF1, ATG2A, COLQ, CPSF4L, HNRNPA1P60, IZUMO2, TM4SF18, CFP, ELOF1, B3GALT1, ANP32A-IT1, GIMAP4, ZNF366, FER1L6-AS2, BRD3, ZNF629, LOC401242, PI4KAP2, NPC1L1, CDK11B, UBA52,
FAM25A, STK10, NLN, CHD3, ISLR2, SLC7A5, GOLGA6L5P, NCAM1, SNHG29, SCNN1G, ANP32B, PCDHB8, LRTM3, ALG12, STAC2, RBM10, INHBA, INTS9, ETS1, BIN2, LOC100132356, STRA6, KIF1C, DAZ1, TM4SF1,
LGALS9C, PCDH12, NCOR2, ATXN7, ECM1, UBE3B, CICP26, GIMAP8, REM2, RCSD1, MTMR3, OR52K2, GNL3L, HELZ2, AREL1, RPL22, ANP32AP1, FAM110D, ANP32BP1, CCDC88C, FAM13A, ZBED3, NOP56P2, RPL13P5, KCNJ8,
PPP1R10, MYH7B, TENT4A, ANKRD11, PHF21B, OR10V1, HLA-F-AS1, ZEB1, ZNF598, KDM5B, EHF, FBXW4, LPAR5, DEFB124, APLN, RPS13, PPP1R15A, TSR1, SORL1, CLDN5, FAM222B, GOLGA2P3Y, KRT8, TBC1D29P, HSPG2,
NBPF10, ESAM, PLGLB2, SPAM1, RBM15, LOC100131294, RAB40AL, CSPG4, RPS4Y1, SELENON, MEGF8, KRTAP4-2, ZP2, APBA3, NAT10, NFIX, PRRC2A, MMP13, RAB13, KCNE1, UBTF, ZKSCAN1, C12orf56, ARSB, MAGEA8,
SIGLEC8, XPNPEP2, GPR146, RPL12, EPHB6, GGT5, SLC39A4, EYA3, MS4A13, CLN8, MAN1B1, TFE3, UNC13B, HS3ST1, PRKG2, VWF, IPO13, IGLON5, GIMAP5, ARHGAP11A, UBE2O, ADAM7, KLHL26, SLC45A4, CCKBR,
GRIPAP1, LINC02880, TMEM204, LOC440461, GIGYF2, MMP11, HSPA12B, WDR20, WNK1, AFDN-DT, PPRC1, ACSL5, SLC52A3, PXT1, PTHLH, C1orf115, SPIRE1, ARMC7, ATP1A1, PHACTR4, MCM3AP-AS1, C1QB, SHB, CBFA2T2, PCDHB7,
GHSR, EMSY, FHIP2B, LAMB1, ZBTB9, KLHL6, GATAD2A, TRIM40, UNC79, USP26, PRR34, NYAP1, TRRAP, SUPT6H, RPH3AL, SYNE3, HNRNPA1P12, KCNK7, NBPF15, GRAP, TRIM31, EPHB1, DROSHA, RPRML, B4GALT3,
RPL23AP7, A4GNT, ABI3, NOP14-AS1, GLYCTK, MFN2, LINC01144, FN1, NFYA, PSMC3IP, MTERF4, USE1, ADM, CSNK1A1L, MDH2, IL27RA, HCFC1, MORC2, EGFL7, ADGRL4, GTF3C1, SHC3, LOC100288233, RNF222, RPS26P11,
SBF1P1, RAI14, RANBP9, HIVEP1, ZCCHC14, ULK1, FGF18, ANKRD44, HELZ, LSP1, FOXK1, CD151, NRIP1, PRPF8, EDNRA, IGDCC3, GPR173, MAP4, ZC3H13, MED1, DDX4, USP30-AS1, ZACN, ILF3, COBL,
ATP6V0E2, RPL18AP3, GIMAP2, EGLN1, LARP4, SART3, UPF3A, ATP7B, RHOD, CD300C, LCE2D, KRTAP21-2, DNAJB12, KDR, BCAP29, KRTAP4-8, RPL36, ITGA9, MPRIP, TLR4, FICD, LOC100129616, TBX2, ICAM1, CLDN23,
LOC391322, TNFRSF14, VAMP5, TSR2, NXPH3, SLC17A3, SEC63, ALDH1B1, CROCCP3, TATDN2, DIRC1, CDK11A, PORCN, SERGEF, MYH6, CCDC142, CNTN2, ABCG2, LOC100129917, APOL1, GOLGA6L9, RPS15, SLC37A3, POM121L9P, APOBR,
HOXC12, PDE9A, LINC00470, HNRNPA3P1, RBBP8NL, GLRA2, IGF2R, EPC2, NSUN2, BUD23, OMP, ANK1, LOC100128361, GOLGA6L2, ZNF224, NFYC, RPL30, TRIM56, AIP, ADGRF5, TRIM41, RPL10P1, KRTAP5-8, IPO8, TEAD4,
TRIM33, RPLP1, ZNF514, SPDYC, MYCT1, WHRN, BAIAP2-DT, OS9, SETSIP, CYTH1, IGF1R, CEP85L, FCN3, ROBO4, ADGRA2, CRIPTO, C2CD4B, AFAP1L1, NFIB, CDR1, PRAC1, ADGRB2, FKBP11, AVIL, FOXK2,
HNRNPUL2, KCNB2, RNF170, RPS10P7, BTNL2, LOC648771, HYOU1, SPPL2C, FBXW12, MTRES1, ZNF480, WDR75, GSE1, RNASE1, RPL35A, TMEM150A, CA5A, MED12, BTF3P11, IDUA, LAS1L, TENT5B, UTY, SLC39A7, RBM15B,
KCNK2, RRP1, FIZ1, CLEC3B, TAS2R50, ARHGAP30, NLRC3, IGF2-AS, IK, RPL27A, FOXG1, CACNA1S, MAS1, SLCO2A1, PCDHGB5, EML4, GUCA2B, TGFBR2, MARCHF6, ENTPD1, GIMAP1, THAP9, IL6, DCAF11, LONP2,
PCDHB4, LINC00239, USP9X, RHOB, FRMD4A, RPL38, CASC3, INSYN2B, MAPK1, TAF3, FTMT, ADCY1, MIDEAS, LENG1, SLC2A1, ATXN7L3B, TSTD2, PUS1, OTUD7A, PI4KB, FKRP, SYNJ2BP, ATP6V0A4, CDK9, EIF4BP3,
CTRB2, CHUK, BAIAP2, APLNR, MC3R, LOC100131943, VASH1, CLDN2, TMEM94, LOC729887, TP53I11, PIP5K1P1, IGSF9B, SNX25, RPL37, SCARF1, AFF3, PLA2G2C, USP4, MEN1, SPATA31H1, OR52B4, FLI1, SLAMF9, PRAME,
CITED2, SLC22A14, IFT140, CCDC9B, SLC30A4, GON4L, PES1, A4GALT, ARHGAP32, CCDC125, GRK2, GORASP1, RPL29, AKR1C6P, RPL13AP6, WASL, FZD4, URGCP, RNASE10, FTH1P20, OXLD1, IL3RA, CLUHP3, ZNF41, KIAA2013,
CYP26A1, PHRF1, B4GALT7, NUMBL, HNRNPA1P35, LEMD2, LOC114224, RNF151, CD70, PCNX1, GAPDH, OR5T2, SLC51A, OR5K1, FBXO46, STK40, POU6F1, RACK1, TRAK1, LAPTM5, C11orf86, MYO1D, RBBP6, SETP10, SLC25A51,
KMT2A, RPP40, AFAP1, LOC392264, CAVIN2, IL38, LOC493754, GAA, ZNF467, NEAT1, MFSD2A, DYNAP, OSBPL5, PPFIBP2, DSCAM, TAS2R9, TTLL3, KLC1, FRG2C, SMG6, NLRC4, SUN2, TBC1D8, PECAM1, COL4A2,
CDH3, ZBTB34, ZBTB39, RHO, PIK3AP1, HM13, ANP32CP, HNRNPA1P33, OR52E2, NUDT16, ZNF652, PRXL2A, ANGPTL4, RPL7A, ZNF195, ELFN2, SEMA3C, SEPTIN7P9, JMJD1C, NSMF, BTN1A1, MYG1, FOXL2, CRYBB1, CRYBB2,
EME2, CHD4, TAS2R41, MYO5B, RBM25, ZNF182, ANKS6, HNRNPUL1, PLEKHM2, SAMD4B, SH3TC1, ZNF471, MARCHF5, ZFP14, PRY2, MCAT, RAF1, ERBB3, MMRN2, HSFY1, ALDH2, DCDC2B, HIGD1C, EFNA1, RUBCN,
COXFA4L3, ZNF121, DPY19L1, PLAU, PFN1, KDM2B, MYL4, ADORA3, SOX11, FLJ44635, ZNF8, FAM153B, FUT7, MGC27345, FAM107B, CYLC2, NCAN, RHOG, NES, NDRG1, SLC17A7, MED25, AGO2, TSBP1, DBP,
DLGAP4, MOGAT2, ASH2L, FLJ43681, COL9A2, SYNPO, KRTAP17-1, CIB3, SCAP, ALDH18A1, NOS1AP, BAIAP2L1, PROKR1, AAAS, TMLHE, LYG1, MICAL1, FOXD3, ZNF251, KPNB1, AUNIP, MOB2, TREML1, GMIP, RPL26L1,
ICAM3, SYN1, NPLOC4, LCNL1, ZBED11, ABTB1, OLFML3, CNOT12, NSD1, MNDA, CSF1R, MACO1, EIF2AK1, CELF3, ZNF555, OR4C16, AP1B1, PROCR, ATP1A4, UXT, RETREG3, LOC199882, IQSEC2, XRCC1, TLE3,
DCLRE1C, SPRR4, ABCB1, MAFB, PRDM8, LOC727930, NOBOX, POM121B, PMEPA1, BSN, CCL22, ZFAT, ZNF326, LRFN4, HHLA1, FOXQ1, RAB20, FTH1, UBN1, ZNF506, PCDHGB1, LOC644083, IL10, GUSBP11, LINC02912,
BTF3, MCM3AP, PLLP, TCF25, FOXRED1, SPRED3, CASTOR3P, GARIN1A, UBXN6, ANP32D, NR0B1, ATAT1, MRC1, EFCAB13, CUX1, OTUD4, CD82, MAX, MEX3A, FAM186B, TMPRSS15, PRKCZ, TLR7, FLT1, ATXN2L,
NUP153, LRRC15, LOC100132644, UFC1, PTPRD, TIAM2, RPS12, ARHGEF11, C1QA, FMNL2, KRTAP21-1, ETV3, TAF10, SUGP2, RPL23AP53, DHX8, EIF3F, SYNGAP1, CCER2, DDAH2, PAF1, SLC39A2, ZNHIT6, MUC17, SCNN1D,
TAS2R30, ARHGAP45, RPL23, CAPNS2, ZNF443, STX1B, SLC35B2, ELOA, USP54, CEACAM6, IGSF6, GMFG, ZNF587, AFP, TMEM219, SESN1, ZNF844, KCTD21, STING1, HAPLN4, GAGE12J, NUAK1, SH2B2, KIF1A, TMEM213,
SLC16A13, HSD17B4, CHCT1, KHSRP, DRC5, TAF1, GTF2F1, C3, ADRA2C, KRTAP19-4, ZNF513, ANAPC15, CHMP3, BAHCC1, MARF1, DNASE1L3, ESRRA, CCL17, ZZZ3, CHERP, TAX1BP3, C20orf144, DAZL, DSP, GLTPD2,
EMC3-AS1, SAP18, LINC01587, C20orf181, CD180, USP32P1, OR10J3, FAN1, NUB1, PDCL2, DPEP2, DCLK3, RPL14, NEUROD2, ARHGAP11B, VTI1A, PNPLA1, NKAIN1, CDH19, PLA2G6, SIPA1, ZZEF1, MYO5BP2, KRTAP1-3, EPHA3,
FLJ33534, IGFBP7, KLRC1, SNAI3, PTPN4, CCL4, RGS18, ARHGAP39, WHAMM, GPX5, FBXW10B, SYT8, SRRM5, PSMD11, EIF3G, SSX5, ERGIC3, DYNLRB1, AVPR1A, IKBKB, TBX1, HIRA, CH25H, RNF20, CALML4,
TIPE2, PHC2, TMOD4, ZNF57, TMEM245, WAS, TOR2A, SPRR1A, EAF1, DNAH17, CLDN6, CRYZL1, RHBDF2, EEF1A1P32, ZFYVE28, ZNF683, RPL13AP5, DGAT1, AFDN, RTF1, PRKCH, YBEY, SCN11A, AGAP2-AS1, LOC732272,
TMPRSS11F, ALAD, RSPH6A, RPL3, PAQR6, LINC01233, TPT1P13, RBL2

Low expression (514):
GVINP1, PABPC5, GEMIN6, H4C3, FAM185A, CABCOCO1, TMEM107, RB1, ZFAND6, GDPD4, TGOLN2, KRT25, FAM194C, RFPL4B, BMP15, OR11H6, ANOS1, FAM47E, RBM41, SNTN, GASK1A, MSLNL, NUDT2, DR1, LINC00574,
PAXIP1-AS2, STEAP2, RPP38-DT, FST, OR56B1, GALNT7, CDC42SE2, SLC28A1, MYLK4, DNAI4, NPHP1, TNFRSF9, HLTF, TMEM106C, EPDR1, MPP7, FAM181A, STK39, ERLN, KCNA3, RFX2, MROH5, FLJ13744, ZNF205-AS1, WWOX,
CT47A3, SEPTIN4, FUT8, GLP2R, LOC730101, CRLS1, ATL3, USP53, STXBP5L, TRUB1, BDKRB2, OR5K4, MGC45800, POLR2K, OR2D3, B9D1, REG1B, LZTFL1, SLC60A1, ABCC2, COL2A1, GCM1, TMEM64, PRKACG, PSORS1C1,
DPPA3P2, NDUFB6, IL33, CLXN, P2RX6P, PDGFD, HCG22, GEN1, ARL6IP1, ZDHHC24, TCF21, NEK11, BCKDHB, TMBIM4, C1orf94, TMEM267, FLRT3, SAMD5, RAB18, MARCKS, TIMD4, C1QTNF2, GFOD2, APOC3, SERPINB13,
FAM187B, ZBTB8B, NANOS2, GKAP1, VN1R10P, PCOTH, CFAP300, RBBP9, GFM2, PRF1, LRRC10B, CYP1B1-AS1, LOC284412, JAK2, CTSL3P, TPST1, VN1R64P, TINAG, AFG1L, DHRS4-AS1, TCTN1, EPN2, CFAP144P1, OR4D5, MDH1B,
PRMT6, TMEM187, GUCY2D, MCEE, ZNF425, KCNA5, CNIH1, IFIT5, SLC2A10, PURG, TRAF5, TMEM161B, SLC25A10, SLC22A3, SLC7A5P2, COPS8, UBL3, CD52, SCCPDH, MLF1, ALG11, PSMD10, GPR88, CASC2, TTC8,
PIGY, PSMA6, DYNC2H1, LSAMP, OAT, LACTBL1, AEBP2, TMEM42, AGR2, MACC1, TNFSF18, PLA2G4E, SEC22B, GLO1, SLC14A1, MAEL, ZFYVE16, TMEM14B, PLEKHA7, PCMTD1, LYRM2, ZFX, DKFZp434L192, EEA1, HROB,
LRRN4CL, C6orf141, CCDC74A, SESN2, LINC00313, FPR3, AFF1, OR5H6, OR52B6, LOC440934, ZNF214, PCSK1, SPA17, ULK2, DARS2, SPMIP6, GPA33, STEAP1, DYNC2I2, PIGP, ANGPT1, NPAS3, POT1, TECTB, LINC01191,
ZCWPW1, OR10Q1, ADRA1D, SLC24A3, ISX, SPATA7, B3GALNT1, HSPD1, ZRANB2, HES5, SYNDIG1L, PPP2R3C, TP53I13, IL1R1, BAG2, ACBD5, ZNF542P, SIK2, CRADD, SIGLEC17P, MTUS1, CNBD1, IFT57, CHMP2B, HS6ST2,
FREM2, CTSL, NUDT10, TJP1, CPLANE2, HSPE1, ENKUR, ZCWPW2, NTNG2, CASD1, BRD3OS, IGDCC4, SPIN3, NUDT6, DNAJC25-GNG10, MLN, TMTC3, AVP, ACOT6, SMIM19, ZNF510, CFAP43, TMEM231, CCDC30, CAPS2,
FBXO43, FAM167A, UFL1, CCDC34, PFKFB1, TSHZ2, DONSON, HSPB2, SLFN12L, PACRG, OIP5-AS1, PSG9, CTSLP6, ZNF628, UBXN11, UBL5, NPPA, GCNT3, LRIT2, TRMT10C, SDC4, ATF7IP2, PKP1, LOC619427, ZNF484,
EEF1A1P24, FAM182B, DNAJC19, OR2A2, COXFA4, RUFY4, GLYATL3, CDC42EP4, RFESD, HSPA4L, DCST1, USP16, GEMIN8, DHRS7, CYP17A1, MSMB, LOC100049716, PAX3, NKRF, TAS2R8, DSG1, SLC71A1, GPD2, COG6, MAGEB2,
SCP2, ORC3, LRRC34, CXXC4, ALB, LOC389831, TAF7L, DRD2, WFIKKN2, CCDC74B, ARID5B, TRPA1, TEFM, CALCR, TARS1, ZC2HC1B, USP2, SDC1, SPHAR, FER1L5, PNPLA8, RHEBL1, CRISPLD1, SRSF12, MEGF10,
XRCC3, PAX2, RNPS1P1, IGSF11, DZIP1L, ORC4, EFHB, LANCL2, ROPN1, LGALS9B, RNF13, SEPHS1P4, ATG5, PDZK1, PLEKHG7, MROH2A, MRPL17, POC1B, TRAPPC13, B3GLCT, TIMM8B, KRT74, MLLT1, PHYH, IMMP1L,
NGLY1, MOB4, CAPN13, RTKN2, NOL3, DNAAF4, OR2C1, ESR2, PER3, MPHOSPH6, FSTL4, MBNL1, CCT4, ZMYND12, PPOX, OR10K2, ARL5A, ZWILCH, DNAH14, C1orf74, NFXL1, RPL23AP64, RTP1, PHF7, TMEM100,
SOD1, PPP1R3D, SRFBP1, SLC25A21-AS1, TTC23L, ZNF527, LGALS12, CA7, PIGC, PDK3, SERPINA10, UFM1, ARL6, GPATCH2L, ZCCHC9, COMMD8, RIOX2, OR2F1, TREM1, BBOX1, GLRX3, RABGGTB, ALG10, HLA-DQB1, TLDC2,
SLC25A27, MGC16025, SEPHS1P1, DSC3, KDM1B, HOXD1, KLHDC1, ATF3, OR1L4, CHAC2, ASPN, TMSB4Y, SMAD5-AS1, TTLL8, ERMARD, OR6N1, MRPL39, OR4F21, PRADC1, COMMD10, TBC1D23, SLC25A40, ANKRD13A, CFAP36, GLI4,
SELP, PLA2G15, ZNF765, ZNF704, SLC4A4, OR6B3, DNM1P35, NTRK1, PELP1, C3orf85, STAC, PPP2CB, SLIRP, SAA1, STARD3NL, LGALS2, JPH1, TSNAXIP1, C1orf174, SI, EEF1AKMT1, CFAP97, ATP13A5, RUNX1-IT1, MEST,
LIN7C, TMEM68, CLEC4M, FBXO2, RAD51B, CLU, IGSF1, SCML4, GATM, SELENOF, CFAP100, ARMC2, OXNAD1, ANKRD31, TMEM242, LY6G6F, TSTD3P, MBNL2, TRHR, POLD3, ZBED8, ESPN, FBXO6, NUDT12, PSPH,
RCL1, MICU2, OSBPL8, TYW3, COX6C, CDO1, RGS16, MYL10, LRRN3, LHB, LZTR1, CMBL, CRYGN, MAPK10, STGC3, PCDHGA8, DUOXA1, TGFB2, ZNF706, ODF1, RFC3, GINS1, DMXL1, FOXR2, ATP8B4,
BMPR1B, IQSEC3P3, ANKRD6, FGFR3, LINC01341, SDHC, MISO1, C9orf43, SACS, SSB, CDK18, HLA-DQB2, NR1D2, FGF2
